hematopoietic cell
Homo sapiens, Harmonizome dataset TISSUES Curated Tissue Protein Expression Evidence Scores

A blood cell. (BRENDA Tissue and Enzyme Source Ontology, BTO_0000574)

Set type: tissue
Association: protein-tissue associations by integrating evidence from manual literature curation
Measurement: association by literature curation

Genes (2170):
A1BG A2M AAGAB AAK1 AATF ABCA10 ABCA6 ABCA7 ABCA9 ABCB10 ABCB9 ABCC1 ABCC4 ABCF1 ABHD16A ABHD17A ABHD17AP1 ABI1 ABI3 ABL1 ABL2 ABLIM1 ABLIM3 ABRAXAS1 ABRAXAS2
ACAA1 ACACA ACAN ACAP2 ACBD3 ACBD5 ACD ACE ACE2 ACHE ACIN1 ACLY ACOT13 ACP2 ACP5 ACR ACSL1 ACSS2 ACTB ACTG1 ACTL8 ACTN1 ACTN4 ACTR3 ADA
ADAM10 ADAM17 ADAMDEC1 ADAMTS13 ADAMTS18 ADAMTSL4 ADAP2 ADAR ADARB1 ADCY6 ADD1 ADD2 ADD3 ADGRE5 ADGRF5 ADGRG6 ADGRL1 ADGRL4 ADH5 ADI1 ADNP ADRA1A ADRA2A ADRB2 AEBP2
AFDN AFF1 AFF2 AFF4 AFM AFTPH AGAP2 AGFG1 AGO3 AGT AGTPBP1 AGTR1 AHCTF1 AHNAK AHSG AICDA AIDA AIF1 AIP AKAP1 AKAP11 AKAP13 AKAP8 AKAP8L AKAP9
AKIRIN2 AKNA AKR1B1 AKT1S1 AKT2 ALAD ALB ALCAM ALDH1A1 ALDH5A1 ALDH6A1 ALDOA ALG9 ALKBH5 ALMS1 ALOX12B ALOX15 ALPL ALS2 ALYREF AMBP AMBRA1 AMPD2 AMPD3 ANAPC1
ANAPC2 ANAPC4 ANAPC5 ANGPTL3 ANGPTL6 ANK1 ANKHD1 ANKIB1 ANKLE2 ANKRD11 ANKRD12 ANKRD13D ANKRD17 ANKRD27 ANKS1A ANKS6 ANLN ANO10 ANP32A ANPEP ANTXR1 ANTXR2 ANXA3 ANXA6 AOC3
AP1AR AP1M1 AP2A1 AP2B1 AP3B1 AP3B2 AP3D1 AP4S1 APAF1 APBA1 APBB1IP APBB2 APC APCS APEH APEX1 APEX2 APMAP APOA1 APOA2 APOB APOBEC1 APOBEC3G APOBR APOC4
APOD APOF APOH APOL1 APOM APP APRT ARAF ARAP1 ARF6 ARFGAP1 ARFGAP2 ARFGAP3 ARFGEF1 ARFGEF2 ARFIP1 ARG1 ARG2 ARHGAP1 ARHGAP11A ARHGAP12 ARHGAP15 ARHGAP17 ARHGAP22 ARHGAP25
ARHGAP30 ARHGAP32 ARHGAP35 ARHGAP39 ARHGAP4 ARHGAP45 ARHGAP5 ARHGAP6 ARHGAP9 ARHGDIA ARHGDIB ARHGEF1 ARHGEF11 ARHGEF12 ARHGEF16 ARHGEF2 ARHGEF26 ARHGEF39 ARHGEF6 ARHGEF7 ARID1A ARID1B ARID3A ARID3B ARID4A
ARID4B ARIH1 ARL6IP4 ARL6IP5 ARL8B ARMC1 ARMC10 ARMCX3 ARPC1A ARPC2 ARPC3 ARPC5 ARPP21 ARSA ARSK ARVCF ASAH1 ASAP1 ASAP2 ASF1A ASGR2 ASMTL ASPM ASXL1 ASXL2
ATAD2 ATAD5 ATF1 ATF2 ATF4 ATF7IP ATG3 ATG4B ATG7 ATL1 ATL2 ATP10D ATP11B ATP11C ATP13A1 ATP13A3 ATP1A1 ATP1A2 ATP1B1 ATP2A2 ATP2A3 ATP2B1 ATP2B4 ATP5F1A ATP5F1B
ATP5IF1 ATP5ME ATP5PO ATP6V0D1 ATP6V1A ATP6V1C1 ATP6V1E1 ATP6V1G2 ATP6V1H ATP7A ATP8A1 ATR ATRIP ATRN ATRX ATXN2 ATXN2L ATXN7 ATXN7L3 AXIN1 AXIN2 AZGP1 AZU1 B2M B3GNT1
B4GALT2 BABAM1 BAD BAG1 BAG4 BAG6 BAHD1 BAK1 BANK1 BANP BAP1 BARD1 BATF3 BAX BAZ1A BAZ1B BAZ2A BBS1 BBX BCAM BCAP31 BCAR3 BCAS3 BCCIP BCHE
BCKDHA BCL10 BCL11A BCL11B BCL2A1 BCL2L11 BCL2L2 BCL3 BCL7A BCL7B BCL7C BCL9 BCLAF1 BCOR BCR BDNF BEND5 BET1L BHLHE40 BICD2 BIK BIN1 BIN2 BIRC2 BIRC5
BLM BLNK BLOC1S3 BLTP1 BLTP2 BLVRA BLVRB BMF BMI1 BMP2K BNIP2 BNIP3 BOD1L1 BOK BOLA2 BOLA2B BORA BPI BPIFB6 BPNT1 BPTF BRAF BRAT1 BRCA1 BRD1
BRD2 BRD3 BRD7 BRD8 BRD9 BRF1 BRIP1 BRME1 BRPF1 BRPF3 BRSK2 BRWD1 BSG BST1 BST2 BTD BTF3 BTK BTN2A1 BTN3A2 BTN3A3 BTRC BUB1 BUD13 BYSL
BZW1 BZW2 C19orf47 C1orf174 C1orf198 C1orf35 C1QA C1QBP C1QC C1R C1RL C1S C2 C2CD2L C2CD3 C2CD5 C3 C4A C4B C4BPA C4BPB C5 C6 C7 C8A
C8B C9 C9orf78 CA11 CAAP1 CAB39L CABLES2 CACNA1I CACNA2D1 CACNA2D2 CACYBP CAD CADM1 CALM1 CALM2 CALM3 CALU CAMK1 CAMK2D CAMK4 CAMSAP1 CAMSAP2 CANX CAP1 CAPG
CAPN2 CAPN7 CAPN8 CAPNS1 CAPZA1 CAPZA2 CAPZB CARD11 CARD19 CARD9 CARHSP1 CARMIL1 CASC3 CASKIN2 CASP10 CASP3 CASP6 CASP7 CASP8 CASP8AP2 CASP9 CASS4 CAT CBFA2T2 CBFA2T3
CBL CBLL1 CBX5 CBX8 CCAR2 CCDC137 CCDC14 CCDC25 CCDC28B CCDC6 CCDC61 CCDC85B CCDC86 CCDC88A CCDC88B CCDC88C CCDC9 CCHCR1 CCKAR CCL17 CCL22 CCL23 CCL24 CCL3 CCL3L1
CCL4 CCL4L1 CCL5 CCND3 CCNE2 CCNG2 CCNH CCNK CCNL1 CCNL2 CCNO CCNQ CCNT1 CCNT2 CCNY CCNYL1 CCP110 CCR1 CCR3 CCR5 CCRL2 CCT2 CCT3 CCT4 CCT6A
CCT8 CD109 CD14 CD151 CD163 CD164 CD180 CD19 CD1A CD1B CD1C CD1D CD207 CD226 CD244 CD247 CD27 CD28 CD2AP CD2BP2 CD300E CD300LD CD33 CD36 CD38
CD3D CD3E CD3G CD40 CD44 CD47 CD48 CD5 CD58 CD59 CD63 CD68 CD7 CD70 CD74 CD82 CD83 CD8B CD9 CD93 CD96 CD99 CD99L2 CDC16 CDC23
CDC25B CDC27 CDC37L1 CDC40 CDC42 CDC42EP1 CDC42EP4 CDC5L CDCA2 CDCA3 CDCA4 CDCA5 CDCA7L CDCA8 CDH13 CDH5 CDH6 CDHR5 CDK1 CDK11A CDK12 CDK13 CDK17 CDK2 CDK5RAP2
CDK6 CDK7 CDKN2AIP CDKN2D CDR2 CDS1 CDS2 CDT1 CDV3 CDX2 CEACAM1 CEACAM3 CEBPG CEBPZ CENPC CENPF CENPT CENPU CENPV CEP131 CEP135 CEP162 CEP164 CEP170 CEP170B
CEP192 CEP250 CEP290 CEP350 CEP41 CEP43 CEP55 CEP57 CEP63 CEP68 CEP70 CEP72 CEP76 CEP78 CEP89 CERK CERS2 CERT1 CES1 CETP CFAP95 CFB CFH CFHR1 CFI
CFL1 CFLAR CFP CGN CHAF1A CHAF1B CHAMP1 CHAT CHCHD3 CHD1 CHD2 CHD3 CHD4 CHD7 CHD8 CHD9 CHEK1 CHEK2 CHERP CHIT1 CHKB CHL1 CHMP2A CHMP3 CHMP4A
CHMP5 CHMP7 CHST15 CHST7 CHTF18 CHTF8 CHUK CIAPIN1 CIC CIRBP CIRSR CISD2 CIT CIZ1 CKAP2 CKAP5 CKS1B CLASP1 CLASP2 CLASRP CLCN6 CLCN7 CLDN12 CLDND1 CLEC10A
CLEC12A CLEC17A CLEC2A CLEC2D CLEC3B CLEC4D CLEC4E CLEC7A CLECL1 CLIC1 CLIC4 CLINT1 CLIP1 CLIP2 CLK3 CLMN CLN3 CLN6 CLNS1A CLPP CLPTM1 CLPX CLSPN CLTC CLU
CLUH CMC4 CMPK1 CMTM6 CNDP1 CNKSR2 CNN2 CNNM2 CNNM3 CNOT2 CNOT4 CNPPD1 CNTN1 CNTN2 CNTN3 CNTN4 CNTN6 CNTNAP2 COA3 COA8 COASY COG3 COG4 COG5 COG6
COIL COL6A2 COL6A3 COPA COPB2 COPS3 COPS7B COPZ2 CORO1A CORO7 COTL1 COX4I1 COX6B1 COX6C COXFA4L3 CP CPB2 CPD CPEB1 CPEB4 CPN2 CPNE9 CPQ CPSF1 CPSF2
CPSF4 CPSF6 CPSF7 CPTP CR2 CRACR2B CRAMP1 CREB1 CREBBP CRIP2 CRKL CRLF2 CRLF3 CRNKL1 CROCC CRTC1 CRTC2 CRTC3 CRYBG1 CSE1L CSF1 CSF1R CSNK1D CSNK1E CSNK1G2
CSNK2A1 CSPG4 CSPP1 CSRP1 CST3 CST5 CSTF2 CSTF2T CSTF3 CTBP1 CTBP2 CTCF CTDSP2 CTDSPL2 CTIF CTLA4 CTNNA1 CTNNB1 CTPS1 CTR9 CTSA CTSD CTSE CTSG CTSK
CTSL CTSS CTTN CTU2 CUL4B CUX1 CUX2 CWC27 CWF19L2 CXCL1 CXCL11 CXCL13 CXCL2 CXCL3 CXCL5 CXCL8 CXCL9 CXCR3 CXCR4 CXCR5 CXXC5 CYB561D2 CYB5A CYB5R1 CYB5R3
CYBRD1 CYFIP1 CYP4F2 CYP4F3 CYSLTR1 DAD1 DAGLB DAXX DAZAP2 DBF4 DBH DBI DBN1 DBNL DCAF10 DCAF5 DCAF6 DCAF8 DCLRE1C DCP1A DCP1B DCP2 DCSTAMP DCTN1 DCTN2
DCXR DDB2 DDI2 DDR1 DDT DDTL DDX10 DDX18 DDX20 DDX21 DDX24 DDX41 DDX42 DDX46 DDX51 DDX54 DDX55 DDX59 DEF6 DEFB1 DEFB106A DEFB106B DEFB118 DEFB119 DEFB125
DEFB127 DENND1A DENND1B DENND4A DENND4C DENR DEPDC1B DESI2 DGCR8 DGKA DGLUCY DGUOK DHCR7 DHX16 DHX30 DHX32 DHX34 DHX36 DIAPH1 DIDO1 DIP2B DIS3 DKC1 DLG1 DLGAP5
DLST DLX4 DMAP1 DMTF1 DMTN DMXL2 DNAAF2 DNAAF5 DNAJA1 DNAJA2 DNAJC1 DNAJC17 DNAJC19 DNAJC2 DNAJC21 DNAJC3 DNAJC5 DNAJC8 DNAJC9 DNM1 DNM1L DNM2 DNMT1 DNPH1 DNTTIP1
DNTTIP2 DOCK10 DOCK11 DOCK2 DOCK4 DOCK5 DOCK7 DOK1 DOK2 DOK3 DOK4 DOT1L DPEP2 DPF2 DPH2 DPP4 DRAP1 DRP2 DSC2 DSG2 DSN1 DSP DSTN DTD1 DTL
DTNBP1 DUS3L DUSP2 DUSP7 DUT DVL2 DYNC1H1 DYNC1I1 DYNC1I2 DYNC1LI1 DYNLRB1 DYRK1A E2F1 E2F3 E2F5 E4F1 EAF2 EAPP EBAG9 EBI3 ECE1 ECH1 ECM1 ECPAS ECT2
EDC3 EDC4 EDRF1 EEF1A1 EEF1B2 EEF1D EEF1G EEF2K EFCAB11 EFHD2 EFNA4 EGLN1 EGR1 EGR2 EGR3 EHBP1 EHBP1L1 EHD1 EHD3 EHMT2 EI24 EIF2A EIF2AK2 EIF2B4 EIF2B5
EIF2S1 EIF2S2 EIF2S3 EIF3A EIF3B EIF3D EIF3F EIF3G EIF3J EIF4A3 EIF4B EIF4EBP1 EIF4EBP2 EIF4ENIF1 EIF4G1 EIF4G2 EIF4G3 EIF4H EIF5 EIF5B EIF6 ELANE ELAVL1 ELF1 ELF2
ELF4 ELK1 ELK4 ELMO1 ELP2 ELP3 EMB EMC1 EMC3 EMD EME1 EMILIN1 EMILIN2 EML3 EML4 EMSY ENAH ENC1 ENDOD1 ENGASE ENO1 ENO2 ENPEP ENPP1 ENSA
ENTPD5 EOMES EP300 EP400 EPB41 EPB41L2 EPB41L5 EPB42 EPCAM EPHX2 EPN1 EPOR EPRS1 EPS15 EPS15L1 ERAP1 ERAP2 ERBIN ERC1 ERCC6L ERF ERI1 ERN1 ERO1B ERP44
ESF1 ESM1 ESPL1 ESYT1 ESYT2 ETF1 ETS1 ETV3 ETV6 ETV7 EVI2B EVL EXOC1 EXOC4 EXOSC10 EXOSC2 EXOSC5 EXOSC9 EZH2 F11 F11R F12 F13A1 F13B F2
F2RL3 F5 F8 FAAH FAAP100 FADD FAF1 FAF2 FAHD2A FAM114A2 FAM120A FAM133B FAM13A FAM169A FAM171A2 FAM234A FAM234B FAM76B FAM8A1 FANCA FANCD2 FANCE FANCI FAP FARP2
FARSA FAS FASLG FASN FASTK FAT1 FAT2 FBP1 FBRSL1 FBXL20 FBXO38 FBXO4 FBXO44 FBXW9 FCAR FCER1G FCER2 FCGBP FCGR2B FCGR2C FCGR3B FCHO1 FCMR FCN2 FCN3
FCRLA FCRLB FEN1 FERMT2 FERMT3 FETUB FGA FGB FGD2 FGD3 FGF16 FGFBP2 FGFR1 FGG FGL2 FHL1 FHL2 FHOD1 FIP1L1 FIS1 FKBP10 FKBP15 FKBP1A FKBP4 FKBP5
FLI1 FLII FLNA FLNB FLNC FLOT1 FLT3 FLT4 FLVCR1 FMNL1 FN1 FNBP1 FNBP4 FNIP1 FNIP2 FOLR1 FOLR3 FOS FOXC1 FOXD3 FOXJ2 FOXJ3 FOXK1 FOXK2 FOXM1
FOXN3 FOXO3 FPGS FPR2 FRA10AC1 FRAS1 FREM2 FRMD4B FRMPD4 FRY FRYL FSTL1 FTSJ3 FUBP1 FUBP3 FUCA2 FUNDC1 FUNDC2 FUOM FUS FUT4 FUT5 FXR1 FXR2 FXYD5
FYB1 FYN FZR1 G3BP1 G3BP2 G6PD GAA GAB2 GAB3 GAK GALNT5 GANC GAPDH GAPT GAPVD1 GAS2L1 GAS7 GATA1 GATA3 GATAD2A GATAD2B GATB GBE1 GBF1 GBP1
GBP5 GCA GCFC2 GCH1 GCN1 GCSAM GDE1 GFPT1 GGA1 GGA2 GGT1 GIGYF1 GIGYF2 GIMAP4 GIMAP5 GINS2 GIT1 GIT2 GLA GLB1 GLCCI1 GLDC GLE1 GLG1 GLMN
GLO1 GLRX3 GLRX5 GMEB2 GMIP GMPR2 GMPS GNA11 GNAQ GNB1 GNG5 GNL1 GNL3 GNLY GOLGA4 GOLGA5 GOLGA8A GOLGA8B GOLGB1 GOLM1 GOPC GORASP1 GORASP2 GP1BA GP1BB
GP5 GP6 GP9 GPATCH2 GPATCH8 GPBP1L1 GPD1 GPD2 GPHN GPI GPKOW GPLD1 GPR132 GPR171 GPS1 GPSM1 GPSM2 GPSM3 GPX3 GRAMD1A GRAP2 GRB10 GRB2 GRIK1 GRIK3
GRIK5 GRIPAP1 GRK2 GRK6 GRM3 GRN GRSF1 GSC GSDMD GSDME GSK3A GSK3B GSN GSR GSTM4 GSTP1 GTF2B GTF2F1 GTF2H2 GTF2H4 GTF2I GTF3C1 GTF3C2 GTF3C3 GTF3C4
GTF3C5 GTPBP1 GTPBP4 GTSE1 GUK1 GUSB GXYLT1 GYPC GYS1 GZMA GZMB GZMH GZMK H1-10 H1-5 H2AC20 H2BC21 H3-3A H3-3B H3C13 H3C14 H3C15 H4C1 H4C11 H4C12
H4C13 H4C14 H4C15 H4C16 H4C2 H4C3 H4C4 H4C5 H4C6 H4C8 H4C9 HABP2 HACD3 HADHB HASPIN HAUS1 HAUS2 HAUS4 HAUS5 HAUS6 HBA1 HBA2 HBB HBEGF HBS1L
HCAR2 HCFC1 HCK HCLS1 HDAC1 HDAC10 HDAC2 HDAC3 HDAC4 HDAC7 HDAC9 HDC HDGF HDGFL3 HDLBP HEATR6 HEBP2 HECA HECTD4 HEG1 HELB HELZ HERC1 HERC2 HERC6
HEXIM1 HGD HGF HGFAC HHEX HINT1 HIPK1 HIRA HIRIP3 HIVEP1 HIVEP2 HJURP HLA-A HLA-DMB HLA-DOB HLA-DPB1 HLA-DQA1 HLA-DQB1 HLA-DQB3 HLA-DRA HLA-DRB1 HLA-DRB5 HLA-E HLTF HLX
HMBOX1 HMG20A HMGA1 HMGCS1 HMGN1 HMGN2 HMGN3 HMGXB4 HNRNPA1 HNRNPA2B1 HNRNPA3 HNRNPC HNRNPD HNRNPDL HNRNPF HNRNPH1 HNRNPH2 HNRNPH3 HNRNPK HNRNPM HNRNPU HNRNPUL1 HOMEZ HOPX HP
HP1BP3 HPGD HPGDS HPS4 HPS5 HPSE HPX HR HRG HRH4 HRNR HSD17B11 HSD17B12 HSD17B4 HSDL1 HSF1 HSH2D HSP90AA1 HSP90AB1 HSP90B1 HSPA14 HSPA4 HSPA8 HSPA9 HSPB1
HSPD1 HSPE1 HSPG2 HTATSF1 HTR2A HTT HUS1 HUWE1 HYAL1 HYOU1 IBTK ICAM1 ICAM2 ICAM3 ICAM5 ICE1 ICE2 ICOSLG IDS IER2 IFI16 IFI35 IFNA1 IFNA13 IFNA17
IFNA21 IFNAR1 IFNAR2 IFNL2 IFNL3 IFNW1 IFT140 IFT38 IFT81 IGBP1 IGF2BP2 IGF2BP3 IGF2R IGFALS IGFBP3 IGFBP5 IGHA2 IGHG3 IGHM IGKV5-2 IGSF8 IHH IK IKBKB IKBKE
IKZF1 IKZF2 IKZF3 IL10 IL10RA IL12RB2 IL13 IL13RA1 IL17A IL17RA IL18BP IL1B IL1R1 IL1R2 IL1RAP IL1RN IL21R IL23R IL27RA IL2RG IL33R IL36B IL37 IL4R IL6ST
IL7R IL9 ILDR1 ILF3 IMMT IMPA1 IMPDH2 INCENP INF2 ING4 ING5 INO80 INO80B INPP4A INPP5D INPP5F INSR INTS1 INTS10 IP6K2 IPO4 IPO5 IPO7 IPO8 IPO9
IQCE IQGAP2 IQSEC1 IRAG2 IRAK3 IRAK4 IRF2 IRF2BP1 IRF2BP2 IRF2BPL IRF8 IRS1 IRS2 ISG20 ISL1 ISL2 ITCH ITGA1 ITGA2 ITGA2B ITGA4 ITGA5 ITGA6 ITGAE ITGAL
ITGAV ITGB1 ITGB2 ITGB3 ITGB3BP ITGB4 ITGB7 ITIH1 ITIH2 ITIH3 ITIH4 ITK ITPKB ITPR1 ITPR3 ITSN1 ITSN2 IVD IVNS1ABP IWS1 JADE1 JADE3 JAK3 JAKMIP1 JAKMIP2
JAM2 JAM3 JCHAIN JMJD1C JOSD2 JPT1 JPT2 JUN JUNB JUND JUP KALRN KANK1 KANSL1 KANSL3 KAT5 KAT6A KAT7 KBTBD8 KCNA3 KCNAB2 KCNE1 KCNH2 KCTD12 KDM1A
KDM2A KDM2B KDM3B KDM4B KDM5A KDM5C KDM6A KERA KHDC4 KHDRBS1 KHSRP KIAA0586 KIDINS220 KIF13B KIF1B KIF1C KIF21A KIF21B KIF22 KIF23 KIF2A KIF2C KIF4A KIR2DL1 KIR2DL2
KIR2DL3 KIR2DS4 KIR3DL1 KIR3DL2 KIRREL1 KISS1 KIT KLC2 KLC3 KLC4 KLF11 KLF12 KLF16 KLF6 KLK3 KLKB1 KMT2A KMT2B KNG1 KNL1 KPNA1 KPNA2 KPNA3 KPNA4 KPNB1
KRI1 KRT1 KRT12 KRT19 KSR1 KTI12 KTN1 L1CAM L3MBTL3 LAIR1 LAMA2 LAMA5 LAMB1 LAMC1 LAMP1 LAMP2 LAMTOR1 LANCL1 LARP1 LARP1B LARP4 LARP4B LARP7 LAS1L LASP1
LAT LAT2 LATS1 LAX1 LCAT LCK LCN2 LCP1 LCP2 LDB1 LDHA LDHB LDLR LEF1 LEMD3 LEO1 LEPR LGALS1 LGALS3BP LIG1 LIG3 LILRA1 LILRA2 LILRA3 LILRA6
LILRB1 LILRB2 LILRB4 LILRB5 LIMA1 LIMD1 LIMS1 LIN37 LIN9 LIPE LIPG LITAF LMAN1 LMBR1 LMNB1 LMNB2 LMO7 LMTK2 LNPEP LNPK LPA LPAR3 LPAR4 LPAR5 LPAR6
LPIN1 LPIN2 LPP LPXN LRBA LRCH3 LRCH4 LRFN1 LRG1 LRMDA LRPPRC LRR1 LRRC47 LRRFIP1 LRRFIP2 LRWD1 LSAMP LSM14A LSM7 LSP1 LTA4H LTB LTBP1 LTC4S LTV1
LUC7L LUC7L3 LUM LY6E LY6G6D LY6G6F LY86 LY9 LYAR LYN LYPLAL1 LYVE1 LZTS1 M1AP M6PR MACF1 MACROD1 MACROH2A1 MADD MAF1 MAFK MAGEC2 MAGED2 MAL MALT1
MAML1 MAN2A1 MANF MAP1A MAP1B MAP1S MAP2K1 MAP2K2 MAP2K3 MAP2K6 MAP3K1 MAP3K10 MAP3K11 MAP3K12 MAP3K2 MAP3K3 MAP3K4 MAP3K5 MAP3K7 MAP3K8 MAP4 MAP4K1 MAP4K2 MAP4K3 MAP4K4
MAP4K5 MAP7D1 MAP7D3 MAP9 MAPK1 MAPK13 MAPK14 MAPK3 MAPK6 MAPKAPK5 MAPRE1 MAPRE2 MAPT MARCKSL1 MARCO MARF1 MARK2 MARK3 MASP1 MAST2 MAST3 MAT2B MATK MATR3 MAVS
MBD1 MBD2 MBD3 MBL2 MBP MCC MCL1 MCM10 MCM2 MCM3 MCM3AP MCM4 MCM6 MCM7 MCRS1 MDC1 MDGA1 MDH1 MDH2 MDK MDM2 MDN1 MDP1 ME2 MECP2
MED1 MED12 MED13 MED13L MED14 MED15 MED18 MED24 MED25 MED4 MEFV MEGF8 MELK MEMO1 MEN1 MEPCE MERTK METTL2B METTL3 MEX3B MFAP1 MFAP4 MFF MFSD6 MGA
MGAT1 MGAT2 MGRN1 MIA2 MIA3 MICAL1 MICAL3 MICALL1 MICALL2 MIDEAS MIER1 MIER3 MIF MIGA2 MINK1 MINPP1 MIOS MIR1244-1 MIS18BP1 MKI67 MKKS MKNK1 MKNK2 MLC1 MLEC
MLH1 MLKL MLLT10 MLLT3 MLLT6 MLST8 MLX MMACHC MMP12 MMP17 MMP8 MMP9 MMRN1 MMRN2 MOB1A MOCS2 MORC2 MORC3 MOSPD3 MPC1 MPHOSPH10 MPHOSPH6 MPHOSPH8 MPHOSPH9 MPIG6B
MPO MPP1 MPP2 MPRIP MPZL1 MRE11 MRGBP MRPL16 MRPL19 MRPL4 MRPS16 MRPS18B MRPS6 MRTFA MRTFB MS4A1 MS4A3 MSC MSL3 MSN MST1 MSX1 MT1E MT1H MTA1
MTA2 MTBP MTCH2 MTCL1 MTCP1 MTDH MTFP1 MTHFD1 MTMR14 MTMR2 MTMR3 MTMR9 MTNR1A MTOR MTRES1 MTSS1 MTSS2 MTUS1 MUCL3 MUS81 MVB12A MX1 MYADM MYBBP1A MYBL2
MYC MYCBP MYCBP2 MYDGF MYEF2 MYH10 MYH9 MYL6 MYLK MYNN MYO18A MYO18B MYO1F MYO1G MYO5A MYO7A MYO9B MYOC MYSM1 MZT2B N4BP1 N4BP2 NAA15 NAA38 NAB2
NACA NACA3P NACC1 NADK NAGK NAIP NAP1L1 NAP1L4 NAPA NARS1 NASP NAT1 NBAS NBEAL2 NBN NCAM1 NCAPD2 NCAPD3 NCAPG NCAPH NCAPH2 NCBP1 NCBP2 NCF2 NCK1
NCK2 NCKIPSD NCOA2 NCOA3 NCOA5 NCOA6 NCOA7 NCOR1 NCOR2 NCR2 NCSTN NDC1 NDFIP2 NDRG1 NDRG2 NIBAN1 NIBAN2 NUCLEOLIN OGA POLR1G PRORP PUDP PUM3 RACK1 RAMAC
RETREG2 RETREG3 RIPOR2 RUBCN SELENOH SHTN1 SLC49A3 SLF2 SMIM29 SPOUT1 TAMALIN TASOR TLE5 TMEM131L TRMO TSLIG2 VIRMA VPS50 VSIR WASHC2C
